Cell type: Stem cell, Colon
Species: Homo sapiens
Database: CellMarker 2.0
Cell Ontology: CL:0000034
Papers: Single-cell transcriptome analysis reveals differential nutrient absorption functions in human intestine. The Journal of experimental medicine 2019 (PMID 31753849) | Mitogen-activated protein kinase activity drives cell trajectories in colorectal cancer. EMBO molecular medicine 2021 (PMID 34409732) | Differential pre-malignant programs and microenvironment chart distinct paths to malignancy in human colorectal polyps. Cell 2021 (PMID 34910928)
Tissue: Colon
Condition: normal

Marker genes (5):
- RGMB (repulsive guidance molecule BMP co-receptor b): experiment (PMID 31753849)
- LGR5 (leucine rich repeat containing G protein-coupled receptor 5): experiment (PMID 31753849, 34409732)
- OLFM4 (olfactomedin 4): experiment (PMID 34409732, 34910928)
- SMOC2 (SPARC related modular calcium binding 2): experiment (PMID 31753849)
- SOX9 (SRY-box transcription factor 9): experiment (PMID 34910928)
